Organism: Homo sapiens
Source: Harmonizome dataset COMPARTMENTS Text-mining Protein Localization Evidence Scores
Set type: cellular component
Association: protein-cellular component associations from automated text-mining of biomedical literature
Measurement: association by text-mining

Genes (127):
- GRM1 (glutamate metabotropic receptor 1)
- SLC1A6 (solute carrier family 1 member 6)
- GRID2 (glutamate ionotropic receptor delta type subunit 2)
- CRH (corticotropin releasing hormone)
- OLIG3 (oligodendrocyte transcription factor 3)
- CALB1 (calbindin 1)
- SLC17A6 (solute carrier family 17 member 6)
- PTF1A (pancreas associated transcription factor 1a)
- PLCB4 (phospholipase C beta 4)
- CBLN1 (cerebellin 1 precursor)
- SLC1A3 (solute carrier family 1 member 3)
- SLC17A7 (solute carrier family 17 member 7)
- KCNC3 (potassium voltage-gated channel subfamily C member 3)
- DAGLB (diacylglycerol lipase beta)
- ATCAY (ATCAY kinesin light chain interacting caytaxin)
- GAD2 (glutamate decarboxylase 2)
- CALB2 (calbindin 2)
- ABHD12 (abhydrolase domain containing 12, lysophospholipase)
- DNER (delta/notch like EGF repeat containing)
- GLUD2 (glutamate dehydrogenase 2)
- MARCHF7 (membrane associated ring-CH-type finger 7)
- GJD2 (gap junction protein delta 2)
- CNR1 (cannabinoid receptor 1)
- ATOH1 (atonal bHLH transcription factor 1)
- DSE (dermatan sulfate epimerase)
- PVALB (parvalbumin)
- RORA (RAR related orphan receptor A)
- EBF2 (EBF transcription factor 2)
- INPP4A (inositol polyphosphate-4-phosphatase type I A)
- ROBO3 (roundabout guidance receptor 3)
- ABHD6 (abhydrolase domain containing 6, acylglycerol lipase)
- SLC1A2 (solute carrier family 1 member 2)
- MED12 (mediator complex subunit 12)
- PRIMA1 (proline rich membrane anchor 1)
- DAGLA (diacylglycerol lipase alpha)
- CALCA (calcitonin related polypeptide alpha)
- NENF (neudesin neurotrophic factor)
- MGLL (monoglyceride lipase)
- GRIA1 (glutamate ionotropic receptor AMPA type subunit 1)
- GAD1 (glutamate decarboxylase 1)
- NTF4 (neurotrophin 4)
- COX5A (cytochrome c oxidase subunit 5A)
- CRHR1 (corticotropin releasing hormone receptor 1)
- BDNF (brain derived neurotrophic factor)
- SCN8A (sodium voltage-gated channel alpha subunit 8)
- FOXD3 (forkhead box D3)
- DPF1 (double PHD fingers 1)
- GRIA4 (glutamate ionotropic receptor AMPA type subunit 4)
- SCG2 (secretogranin II)
- ASTN1 (astrotactin 1)
- MOB4 (MOB family member 4, phocein)
- STRN4 (striatin 4)
- PRG2 (proteoglycan 2, pro eosinophil major basic protein)
- SLC4A10 (solute carrier family 4 member 10)
- GNAQ (G protein subunit alpha q)
- CALCB (calcitonin related polypeptide beta)
- DAB2IP (DAB2 interacting protein)
- LBX1 (ladybird homeobox 1)
- GRM2 (glutamate metabotropic receptor 2)
- GRIA2 (glutamate ionotropic receptor AMPA type subunit 2)
- CSPG5 (chondroitin sulfate proteoglycan 5)
- GRIA3 (glutamate ionotropic receptor AMPA type subunit 3)
- ARC (activity regulated cytoskeleton associated protein)
- ATXN1 (ataxin 1)
- ICA1 (islet cell autoantigen 1)
- NPS (neuropeptide S)
- GDF7 (growth differentiation factor 7)
- GRIK1 (glutamate ionotropic receptor kainate type subunit 1)
- SEMA3A (semaphorin 3A)
- CACNA1A (calcium voltage-gated channel subunit alpha1 A)
- LMX1A (LIM homeobox transcription factor 1 alpha)
- GBX2 (gastrulation brain homeobox 2)
- CCK (cholecystokinin)
- BCS1L (BCS1 ubiquinol-cytochrome c reductase complex chaperone)
- KCNC4 (potassium voltage-gated channel subfamily C member 4)
- SEMA7A (semaphorin 7A (JohnMiltonHagen blood group))
- CDO1 (cysteine dioxygenase type 1)
- TH (tyrosine hydroxylase)
- GRIN1 (glutamate ionotropic receptor NMDA type subunit 1)
- IGF1 (insulin like growth factor 1)
- NRCAM (neuronal cell adhesion molecule)
- ITPR1 (inositol 1,4,5-trisphosphate receptor type 1)
- CSAD (cysteine sulfinic acid decarboxylase)
- PAF1 (PAF1 component of Paf1/RNA polymerase II complex)
- WNT1 (Wnt family member 1)
- CNTN2 (contactin 2)
- SHKBP1 (SH3KBP1 binding protein 1)
- PDE1A (phosphodiesterase 1A)
- CA10 (carbonic anhydrase 10 (inactive))
- GNS (glucosamine (N-acetyl)-6-sulfatase)
- STRN (striatin)
- NEUROG1 (neurogenin 1)
- CHGB (chromogranin B)
- ACHE (acetylcholinesterase (Yt blood group))
- TRPC3 (transient receptor potential cation channel subfamily C member 3)
- NT5E (5'-nucleotidase ecto)
- NLGN2 (neuroligin 2)
- CARTPT (CART prepropeptide)
- CAMK4 (calcium/calmodulin dependent protein kinase IV)
- PCCA (propionyl-CoA carboxylase subunit alpha)
- RELN (reelin)
- GPHN (gephyrin)
- UCN (urocortin)
- CRHR2 (corticotropin releasing hormone receptor 2)
- ATP2B4 (ATPase plasma membrane Ca2+ transporting 4)
- POU4F1 (POU class 4 homeobox 1)
- EPB41L1 (erythrocyte membrane protein band 4.1 like 1)
- TARP (TCR gamma alternate reading frame protein)
- HCRT (hypocretin neuropeptide precursor)
- PEX2 (peroxisomal biogenesis factor 2)
- CAMK2A (calcium/calmodulin dependent protein kinase II alpha)
- FOXL2 (forkhead box L2)
- ATXN7 (ataxin 7)
- TAMALIN (trafficking regulator and scaffold protein tamalin)
- ITPR3 (inositol 1,4,5-trisphosphate receptor type 3)
- FADS1 (fatty acid desaturase 1)
- RICTOR (RPTOR independent companion of MTOR complex 2)
- RBM10 (RNA binding motif protein 10)
- TNR (tenascin R)
- TJP1 (tight junction protein 1)
- SUCLG2 (succinate-CoA ligase GDP-forming subunit beta)
- RIMS1 (regulating synaptic membrane exocytosis 1)
- ADO (2-aminoethanethiol dioxygenase)
- HES5 (hes family bHLH transcription factor 5)
- ELL (elongation factor for RNA polymerase II)
- OTX2 (orthodenticle homeobox 2)
- ESPN (espin)

Gene list: climbing fiber
The axon of inferior olive neuron that projects to the cerebellar cortex, largely via the inferior cerebellar peduncle. They range in diameter from 1-3 um and are myelinated until they enter the granule cell layer. They give off collaterals to the deep cerebellar nuclei. They synapse extensively with the dendrites of Purkinje cells in the molecular layer, where each fiber branches repeatedly to climb along the Purkinje cell dendritic tree. Each Purkinje cell is innervated by only a single climbing fiber. (Gene Ontology, GO_0044301)
